PD-1 signaling
Rattus norvegicus, Reactome, Enrichment Map gene sets

Identifier: 10185383
Note: members projected from human orthologs

Genes (24):
Cd247, Cd274, Cd3d, Cd3e, Cd3g, Cd4, Csk, ENSRNOG00000065908, ENSRNOG00000065955, ENSRNOG00000070909, Lck, Pdcd1, Pdcd1lg2, Ptpn11, Ptpn6, RT1-Ba, RT1-Bb, RT1-Da, RT1-Db1, RT1-Db2, RT1-Ha, RT1-Hb-ps1, Trav19, Trbv16
